# ATF1 (activating transcription factor 1)

Organism: Homo sapiens
Source: ChEA3 tissue library, other lower GI
Content: genes co-expressed with the factor in samples of this tissue

Co-expressed genes (300):
PSMD12, CDADC1, KIAA1586, TEX30, TGDS, THAP1, SIKE1, UCHL5, MZT1, SMIM30, VBP1, ORC5, PPP6C, SLC22A16, NXT2, DPM1, BTF3L4, TIPRL, CCDC126, ZBTB6, MED21, COMMD10, COMMD8, RBM7, UBE2K,
BBS7, MBLAC2, UBE2V2, EIF1AX, COPS2, ABHD10, SNRNP48, ZNF230, MBIP, CPEB1, ARL14EP, ZNF781, CNIH1, RNFT1, GTF2A1, TRMT61B, ZNF181, RPE, AC069282.6, ATPSCKMT, TAF5, TRUB1, TTC33, FGFR1OP2, ING3,
SYCP2, RP11-603J24.9, RP3-468K18.6, ELOCP19, RFXAP, VCPKMT, TICAM2, IMPG1, ZFAND1, ZNF214, TXNDC9, STAM2, SLC10A5, RP13-210D15.8, GOPC, ATG4C, RP11-110I1.5, TFAM, OSTCP1, PMS1, MOB4, SUMO1, DIMT1, TRMT13, MAK16,
TBPL1, PAX6, TAF1A, SMIM13, RP11-255H23.5, LIN9, TSNAX, VPS26A, PSMD10, NUDT11, NUDT10, ZFP69, NDUFAF4, TMX1, RAB28, ARL1, XRCC4, AC008914.1, RP11-397J20.1, PCNP, FAM76B, NIPSNAP3A, KYAT3, SGPP1, CTD-2623N2.3,
ZNF730, ARL13A, ZNF92, ECHDC1, FGFBP3, RBM45, UNC50, RP11-724O16.1, GTF2H2C_2, FASTKD3, INTS13, RCHY1, PCGF6, TRIM60P18, RP3-382I10.7, PRPF40A, THNSL1, VN1R83P, ZHX1, SELENOT, PHF6, PAIP1P1, SOCS4, RLIG1, RP11-258C19.4,
RP11-242D8.2, MTRF1, YIPF5, MIER1, BIRC2, NFYB, C4orf33, PARPBP, RP11-526D8.11, AC008746.5, BAG4, KBTBD7, CUL5, METTL14, RP11-517P14.7, CARNMT1, EMC2, AZI2, BORA, SLC68A2P, DCD, CTD-2561J22.2, FOXD4L5, POLR3F, SKA2,
HENMT1, MTFR1, EIF4EP1, DCAF17, PDIK1L, CPNE3, BBS10, CDO1, PIGF, SPIN3, PP2D1, RP11-326C3.16, MSANTD4, TFB2M, PRPS1P2, IMPACT, CCNJ, CTD-2062F14.2, RPL31P52, RP11-562I5.2, SCRN3, UPRT, DRAM2, DCK, SEPTIN14,
VN1R81P, RP11-458F8.1, USP1, FPGT, LZTFL1, LRRC39, LARP4, TAS2R20, VAMP4, RNF141, RP11-585F1.6, CATSPERE, SCOC, ALG6, PTGES3, MTATP6P26, ZNF726, POLR2KP1, SYNCRIP, TAS2R10, MTNAP1, PPIL4, ZNF204P, SPTSSA, MIX23,
PURB, RIMOC1, CTD-2124B8.2, FXR1, UFM1, LIG4, CALM2P2, RWDD3, ZBTB26, OCLM, NSL1, MTND4P23, UBLCP1, CCDC82, GOLT1B, ZNF449, HDHD2, RP11-611L7.2, PPP1CB, RWDD4, NUDCD1, LRRCC1, GXYLT1, GAR1, ZNF770,
PRMT6, BMS1P16, PPP2R2A, ALKBH8, FAR1, LRRC40, DNAAF2, FBXO4, MINDY3, SSB, TMEM167A, APLF, PPP4R1L, NOXRED1, RP1-7G5.5, ZNF682, TRAPPC13, ELMOD2, DENR, RP11-390G14.1, TAF9B, TVP23B, GLRB, ARMC1, USP16,
AC087350.1, UFSP2, CHIC1, TRIQK, SMIM17, SLC25A40, MYBL1, ZNF180, GULP1, CTD-3105H18.4, ARFIP1, TIGD7, RP11-478C6.6, BBS12, NAT1, RSL24D1, LYSMD3, MANEA, RP11-562I5.1, ZFP2, APPL1, FGF8, NECAB1, DPY19L2P4, TUBE1,
TMX3, ZNF326, ZDHHC17, SPCS3, NAA16, RP4-800G7.3, SPATA2P1, BNIP3P17, CTC-493P15.2, RP11-586E1.1, BCAS2, ZNF878, AACSP1, ZNF670, ZFAND6, PHEX, SPATA9, VAMP7, TMEM70, ZBTB33, LIN7A, RP11-678L1.1, RP11-777F6.3, ZNF597, ANKRD13C
